Organism: Mus musculus
Source: miEAA, miRBase Seed family mature

microRNAs (1):
- mmu-miR-1902

microRNA set: GAGGUGC
